# TG(14:0/20:3n6/18:3(9Z,12Z,15Z))

Organism: Homo sapiens
Source: Harmonizome dataset HMDB Metabolites of Enzymes
Set type: metabolite
Association: protein-metabolite associations by manual literature curation
Measurement: association by literature curation

Genes (34):
- DGAT2 (diacylglycerol O-acyltransferase 2)
- APOA1 (apolipoprotein A1)
- MOGAT1 (monoacylglycerol O-acyltransferase 1)
- CETP (cholesteryl ester transfer protein)
- LIPC (lipase C, hepatic type)
- MOGAT2 (monoacylglycerol O-acyltransferase 2)
- MTTP (microsomal triglyceride transfer protein)
- CEL (carboxyl ester lipase)
- PNPLA4 (patatin like domain 4, phospholipase and triacylglycerol lipase)
- CD36 (CD36 molecule (CD36 blood group))
- APOA4 (apolipoprotein A4)
- LIPG (lipase G, endothelial type)
- CPT1A (carnitine palmitoyltransferase 1A)
- APOE (apolipoprotein E)
- LPL (lipoprotein lipase)
- LIPF (lipase F, gastric type)
- PNLIPRP1 (pancreatic lipase related protein 1)
- CES1 (carboxylesterase 1)
- PNLIP (pancreatic lipase)
- PLB1 (phospholipase B1)
- SLC27A1 (solute carrier family 27 member 1)
- MGLL (monoglyceride lipase)
- LIPA (lipase A, lysosomal acid type)
- CPT2 (carnitine palmitoyltransferase 2)
- LIPE (lipase E, hormone sensitive type)
- P4HB (prolyl 4-hydroxylase subunit beta)
- APOB (apolipoprotein B)
- PNPLA3 (patatin like domain 3, 1-acylglycerol-3-phosphate O-acyltransferase)
- CPT1B (carnitine palmitoyltransferase 1B)
- APOC3 (apolipoprotein C3)
- DGAT1 (diacylglycerol O-acyltransferase 1)
- MOGAT3 (monoacylglycerol O-acyltransferase 3)
- PNLIPRP2 (pancreatic lipase related protein 2 (gene/pseudogene))
- APOA5 (apolipoprotein A5)

Link: http://www.hmdb.ca/metabolites/HMDB42624
